squalene monooxygenase activity
Canis lupus familiaris, Gene Ontology annotations

Catalysis of the reaction: H+ + NADPH + O2 + squalene = (S)-2,3-epoxysqualene + H2O + NADP+.

Identifier: GO:0004506
Synonyms: squalene,NADPH:oxygen oxidoreductase (2,3-epoxidizing) activity
Parent terms: is a oxidoreductase activity, acting on paired donors, with incorporation or reduction of molecular oxygen, reduced flavin or flavoprotein as one donor, and incorporation of one atom of oxygen
Aspect: molecular function
Evidence codes: IBA biological aspect of ancestor; IEA electronic annotation

Genes annotated directly (1):
- SQLE (squalene epoxidase): enables, IEA; IBA
